positive regulation of glutathione peroxidase activity (GO:1903284)
Homo sapiens, miEAA, GO Annotations indirect mature

microRNAs (4):
hsa-miR-34b-3p, hsa-miR-7-5p, hsa-miR-34c-5p, hsa-miR-153-3p
